regulation of potassium:proton exchanging ATPase activity
Danio rerio, Gene Ontology annotations

Any process that modulates the frequency, rate or extent of hydrogen:potassium-exchanging ATPase activity.

Identifier: GO:1904451
Synonyms: regulation of (K+ + H+)-ATPase activity; regulation of ATP phosphohydrolase (H+/K+-exchanging); regulation of H+-K+-ATPase activity; regulation of H+/K(+)-ATPase activity; regulation of H+/K(+)-exchanging ATPase activity; regulation of H+/K+-ATPase activity
Parent terms: is a regulation of proton transport; is a regulation of transmembrane transporter activity; is a regulation of ATP-dependent activity
Aspect: biological process
Evidence codes: IMP mutant phenotype

Genes annotated directly (1):
- abcc9 (ATP binding cassette subfamily C member 9): acts upstream of or within, IMP PMID:34820842
